metaphase/anaphase transition of cell cycle
Macaca mulatta, Gene Ontology annotations

The cell cycle process in which a cell progresses from metaphase to anaphase as part of the cell cycle.

Identifier: GO:0044784
Parent terms: is a regulation of sister chromatid segregation; is a cell cycle phase transition
Child terms with annotated genes: metaphase/anaphase transition of mitotic cell cycle (4); metaphase/anaphase transition of meiotic cell cycle (1)
Aspect: biological process
Evidence codes: IEA electronic annotation

Genes annotated directly (1):
- CDC20 (cell division cycle 20): involved in, IEA

Further genes annotated to more specific terms (4):
ANAPC2, CDC27, ANAPC1, TACC3
